# diabetes, type 2; insulin

Organism: Homo sapiens
Source: Harmonizome dataset GAD Gene-Disease Associations
Set type: disease
Association: gene-disease associations curated from genetic association studies
Measurement: genetic association by data aggregation from genome-wide association and other genetic association studies

disease cluster belonging to disease group metabolic (Genetic Association Database)

Genes (8):
- ADRA2B (adrenoceptor alpha 2B)
- CRP (C-reactive protein)
- ENPP1 (ectonucleotide pyrophosphatase/phosphodiesterase 1)
- IRS2 (insulin receptor substrate 2)
- KCNJ11 (potassium inwardly rectifying channel subfamily J member 11)
- NOS3 (nitric oxide synthase 3)
- PBX1 (PBX homeobox 1)
- PON1 (paraoxonase 1)
